Set: Short stature webbed neck heart disease
Species: Homo sapiens
Database: Enrichr library Rare Diseases GeneRIF ARCHS4 Predictions
Set type: genes associated with a disease
Resource: https://www.ncbi.nlm.nih.gov/gene/about-generif

Genes (200):
ABHD17AP3, AC007283.4, AC108039.3, ACTN1, ACTN4, ACTR2, ADAM9, AKT1, AKT1S1, ALYREF, ANKRD52, ANO6, AP1S1, AP2B1, AP3D1, APH1A, APP, ARHGAP35, ARHGEF2, ATP13A3, ATXN7L3, BAG6, BLTP2, BRD9, BTBD9,
CAB39, CALR, CANX, CAPNS1, CARM1, CCDC71L, CDC42BPB, CDC50A, CENPB, CEP85L, CHMP4B, CHPF2, CLTC, CLUH, CYCSP45, DAPK3, DLST, DNAJC5, DVL1, DYNC1H1, EEF2, EIF3B, EIF4G1, ERF, ETF1,
FAM120A, FAM168B, FBXL19, FLII, FLNA, FUBP3, GALNT10, GANAB, GATAD2A, GCN1, GIPC1, GNA12, GNB1, GNB2, GPR107, GRINA, GSDMD, GSK3A, HDGF, HDLBP, HIRA, HNRNPA3P5, HNRNPL, HNRNPUL1, HNRNPUL2,
HSF1, IGF2R, INCENP, INPPL1, INTS1, IPO7, IRAK1, ITGB2, JOSD1, KAT7, KDM5C, KHSRP, KIF1C, KIF5B, KLF16, KPNB1, LAMP1, LASP1, LMNB2, LONP1, LRRC59, MAFG, MAP7D1, MAPKAP1, MAPKAPK2,
MGAT4B, MPRIP, MT1XP1, MTA2, MTPN, MYH9, MYO1C, MYOF, NACC1, NACC2, NDST1, NELFB, NFE2L1, NIBAN2, NOP9, PCYT1A, PGP, PICALM, PIP5K1A, PKM, PKN1, PLEKHM2, POLR1A, POLR1F, PPP1R14B,
PPP1R9B, PPP3R1, PPP6R1, PRKACA, PRPF19, PRRC2A, PTPA, PURB, RAB35, RAB5C, RAD23B, RAMP1, RANGAP1, RP11-529H20.3, RP3-370M22.8, RP5-882O7.1, RPL15P18, RPL23AP19, RPS2P55, RPS6KA4, SBF1, SCAF1, SCRIB, SDF4, SEC61A1,
SELENON, SENP3, SEPTIN9, SETD7, SF3B2, SH3BP5L, SLC39A7, SLC4A2, SMG5, SNX12, SNX20, SRXN1, STRN, STRN4, SUPT6H, SZRD1, TAF15, TAOK2, TFE3, TIMP2, TLN1, TMBIM1, TPM4, TRAF3, TRAF7,
TRIP12, TXNRD1, U2AF2, UBE2E1, UBE3C, UBQLN1, UBXN6, UHMK1, UNK, UPF1, USF2, USP12, USP19, WDR1, WDR82, YBX1, YKT6, YWHAG, ZC3H7B, ZDHHC5, ZDHHC7, ZFP91, ZNF316, ZNF664, ZNF787
